Organism: Homo sapiens
Source: miEAA, NPInter mature

microRNAs (20):
- hsa-miR-519d-3p
- hsa-miR-520h
- hsa-miR-19b-1-5p
- hsa-miR-106a-3p
- hsa-miR-17-3p
- hsa-miR-33b-3p
- hsa-miR-20a-3p
- hsa-miR-3163
- hsa-miR-105-3p
- hsa-miR-586
- hsa-miR-371a-3p
- hsa-miR-3145-3p
- hsa-miR-520g-3p
- hsa-miR-1227-3p
- hsa-miR-526b-3p
- hsa-miR-519e-3p
- hsa-miR-106b-3p
- hsa-miR-93-3p
- hsa-miR-20b-3p
- hsa-miR-515-3p

microRNA set: WDR89
